Organism: Homo sapiens
Source: ChEA3 tissue library, skin
Content: genes co-expressed with the factor in samples of this tissue

Co-expressed genes (300):
RP11-629O1.4, RP1-196A12.1, ABC8-43014700C16.1, NDUFB4P8, IL17C, CTC-412M14.5, AC074338.4, NIFKP9, FAM204BP, RP11-252I14.2, ZNF322P1, RP11-420K14.6, HELQ, CNNM1, RP11-616K22.1, HMGB1P24, BRI3BPP1, RP11-401L13.4, GTF2IP23, RP11-525G12.1, MED13P1, RPL5P4, GFM1, TEX21P, CDK15,
MT1DP, RP11-248C1.4, LINC01556, RP11-369K16.1, OR7E35P, RP11-689J19.1, SP140L, OR7E24, ZNF407, RPL36AP13, TTC21A, AC007394.3, TAF1A, IGIP, RP11-681H10.1, RP11-357G3.1, ZNF335, SYCP2, DDX41, PLK5, SEC24D, LAMTOR5P1, ZNF410, RP1-37M3.8, RPP14,
RP11-404P21.9, AGAP4, SPATA1, MEMO1P3, CTD-2370N5.3, TBC1D24, UPRT, MOCS2, SLC39A10, DNAAF2, SCUBE3, CTC-471F3.5, FAM216A, OVCH1, AGAP7P, RP11-52B19.1, ZNF446, PARP2, RP11-756A22.7, RP11-548K12.6, RPL7L1P10, STEAP1, OR7E38P, RP11-111F5.5, PAK1IP1,
LRRIQ3, ERGIC2, SEPTIN7P5, CTC-340A15.1, ZNF251, YIPF5, PMS2P4, DELE1, FAM50B, OR7E46P, ZNF35, RIPOR2, TMEM138, TBX18, AGAP10P, PAIP1P1, ZBTB48, TIMM23B, PKP4P1, DIPK2A, LYRM4, NUFIP1, PCID2, GNRH1, RP11-474D14.2,
TERF2, PGAM1P7, SRRD, RDH5, TFF2, RPL23AP50, ZNF177, TCL1B, CH17-13I23.3, RP11-585F1.6, RP11-375N9.2, LRRFIP2, MSTO1, RP11-476C8.2, DEMA1, TPBG, RP11-428G5.1, RP11-697H9.5, MTND5P20, AC006355.3, RP11-368J21.3, AC064836.3, NSUN4, PRELID3BP1, RP3-378P9.2,
RP4-714D9.4, RECQL, BNIP3P5, GLT8D1, MYRIP, RP4-682C21.2, RPSAP38, RP11-436M15.1, CTD-2224J9.4, CYCSP2, PGGT1B, EIF4A1P11, AGAP12P, SGCB, AC007237.2, RPL7P55, HSPE1P3, RP11-479O9.3, AC129778.2, OR6A2, RBM18, PHAX, TINAG, RP5-867C24.1, ZSWIM3,
ZNF786, VPS35L, RP11-114G11.3, RP11-686D22.7, NPIPB8, OSBPL11, ENO1P3, PIP5K1P2, MBLAC2, OR1J1, TP53BP1, VCF1, CTD-2007H13.1, RP11-848G14.2, APOOP5, DNAJB9, CHMP6, RP1-128M12.3, SNRPGP15, AC114776.1, COL6A4P1, AP004290.1, ELOCP31, CH17-270A2.2, RP11-810O3.2,
RP11-1305N21.3, SLC30A7, RP11-57C13.5, ETV2, GEMIN7, GYPA, ZSCAN29, EIF4E2P1, SLC1A2, AC138645.2, SYTL2, TBC1D30, RP13-580B18.1, SEC11C, RP11-348H3.5, RNF34, TMEM208, OPN1SW, RP11-257K9.8, DIRAS3, DNAAF9, SLC19A1, MFAP1, NDUFS5P5, RP11-331F4.4,
EPRS1, TEX261, MARCHF6, CHURC1-FNTB, CISD1, APOBEC3B, UNC119B, RP11-19N8.2, SEC24B, RP11-777B9.4, SNURF, RPL23AP82, RP11-269M20.1, RPL5P28, HMGB1P21, PROSER3, HDAC9, CIRSR, SIVA1, AC073551.1, NUDT5, COX6A1P3, ZDHHC13, APOC1P1, IGHVII-30-43,
FAM238A, PDF, CCDC82, C8orf44, RP1-128O3.6, MATCAP1, KBTBD3, PRELID1P4, CUL2, RP11-730B22.1, VPS37A, SNRPGP19, LRRC27, NPM1P17, MAP9, BAG3, ITPA, RP11-567M21.3, FRG1BP, SLC12A1, ZNF461, ST20, APEX2, RP11-360D2.2, IARS2,
ZNF341, NR1H2, SLX4, CDK8, BZW2, SEC63, CTCF, ADAMTS6, SNUPN, KCTD21, MTND4P30, CEP97, SHOC1, ZNF519P4, PFN1P6, HPSE2, ACYP1, RP11-111H13.1, ATP5MG, SDHB, THRAP3, RP11-419C5.2, PSG11, RP11-364B6.2, ATP6V1G1P7,
CRNKL1, ZNF511, EIF4G3, BHMT2, HVCN1, RP11-325O24.2, XXYLT1, LPAR1, SEC24C, NDUFAF1, RP11-346J10.3, MANEA, GLT8D2, UBA6, SRSF10, FAM219B, RP11-136H13.2, ARF1P3, MED23, RNF8, ANP32BP3, YWHAEP7, RP11-328C8.2, FGD5P1, AC138623.1

Transcription factor: ZNF34 (zinc finger protein 34)
